# abnormal cranial flexure morphology

Organism: Mus musculus
Source: Mouse Genome Informatics, Mammalian Phenotype annotations of single-gene genotypes

any structural anomaly or absence of the sharp, ventrally concave bend in the developing midbrain of the embryo

Genes whose perturbation gives this phenotype (9):
- Apaf1 (apoptotic peptidase activating factor 1): Apaf1<fog>/Apaf1<fog> PMID:9216040
- C2cd3 (C2 calcium-dependent domain containing 3): C2cd3<hty>/C2cd3<hty> PMID:19004860; C2cd3<em1Brgm>/C2cd3<em1Brgm> PMID:34211969
- Erbb3 (erb-b2 receptor tyrosine kinase 3): Erbb3<tm1Gne>/Erbb3<tm1Gne> PMID:9362461
- Ift57 (intraflagellar transport 57): Ift57<tm1Dwni>/Ift57<tm1Dwni> PMID:17027958; Ift57<tm2Dwni>/Ift57<tm2Dwni> PMID:17027958
- Ift88 (intraflagellar transport 88): Ift88<fxo>/Ift88<tm1Rpw> PMID:14603322
- Intu (inturned planar cell polarity protein): Intu<tm1.2Aliu>/Intu<tm1.2Aliu> PMID:20067783
- Rest (RE1-silencing transcription factor): Rest<tm1Ymat>/Rest<tm1Ymat> PMID:23022299
- Ttbk2 (tau tubulin kinase 2): Ttbk2<tm1Dral>/Ttbk2<tm1Dral> PMID:30532139
- Wnt1 (WNT family member 1): Wnt1<tm1Brd>/Wnt1<tm1Brd> PMID:2205396

Identifier: MP:0004203
Synonyms: abnormal cephalic flexure morphology; abnormal cerebral flexure morphology; abnormal mesencephalic flexure morphology; abnormal midbrain flexure morphology
Parent terms: is a abnormal midbrain development
